MUSK (muscle associated receptor tyrosine kinase)
Homo sapiens, KEA3, BioGRID 2021 library

Content: binding partners from BioGRID

Interacting proteins (11):
- ADAM30 (ADAM metallopeptidase domain 30)
- DNAJC13 (DnaJ heat shock protein family (Hsp40) member C13)
- ERBIN (erbb2 interacting protein)
- HSP90AA1 (heat shock protein 90 alpha family class A member 1)
- ILKAP (ILK associated serine/threonine phosphatase)
- LRRC1 (leucine rich repeat containing 1)
- PDZRN3 (PDZ domain containing ring finger 3)
- RBSN (rabenosyn, RAB effector)
- SCRIB (scribble planar cell polarity protein)
- STYX (serine/threonine/tyrosine interacting protein)
- SYNE1 (spectrin repeat containing nuclear envelope protein 1)
